AT2G40620 (part 1 of 2)
Arabidopsis thaliana, AGRIS AtRegNet

DAP-seq targets, PMID 27203113 (3605):
3BETAHSD/D2, 4CL2, A/N-InvB, AAE13, AAE18, AAK6, ABCB19, ABCB21, ABCB26, ABCB27, ABCB6, ABCB7, ABCB9, ABCC12, ABCC2, ABCC8, ABCF4, ABCG1, ABCG21, ABCG23, ABCG25, ABCG31, ABCG33, ABCG35, ABCG37,
ABCG40, ABCG41, ABCG5, ABCI13, ABCI18, ABCI19, ABF3, ABIL1, ACA7, ACAT2, ACC1, ACC2, ACD32.1, ACLB-1, ACLB-2, ACR3, ACR4, ACR8, ACS11, ACT11, ACT2, ACX6, ADS2, ADSS, ADT4,
AG, AGL104, AGL19, AGL23, AGL26, AGL28, AGL33, AGL41, AGL72, AGL86, AGL87, AGL92, AGO1, AGO4, AGP1, AGP10, AGP12, AGP15, AGP16, AGP17, AGP18, AGP2, AGP21, AGP22, AGP24,
AHL18, AHL22, AIG2, AIM1, AIR1, AIR3, AIRP2, AKR4C10, AL4, ALA1, ALATS, ALDH22A1, ALF5, ALS3, ALY1, AME3, AMSH1, AMT1;2, AN, ANAC087, ANK6, ANL2, ANN6, ANNAT3, ANNAT4,
ANTR2, AO, AP2, AP4.3A, APC11, APG10, APM1, APRL5, APT2, APY1, ARAC5, ARC3, ARC5, ARF16, ARF3, ARF6, ARFB1C, ARG1, ARI10, ARL, ARO2, ARP8, ARPC1A, ASA2, ASF1B,
ASG1, ASP1, ASP3, ASY1, AT1G01240, AT1G01310, AT1G01453, AT1G01540, AT1G01760, AT1G01770, AT1G01970, AT1G02040, AT1G02080, AT1G02160, AT1G02770, AT1G02816, AT1G02890, AT1G03020, AT1G03150, AT1G03320, AT1G03440, AT1G03457, AT1G03540, AT1G03590, AT1G03730,
AT1G03820, AT1G03830, AT1G03910, AT1G04000, AT1G04140, AT1G04445, AT1G04501, AT1G04650, AT1G04680, AT1G04790, AT1G05080, AT1G05370, AT1G05520, AT1G05640, AT1G05710, AT1G05730, AT1G05780, AT1G05950, AT1G06149, AT1G06170, AT1G06370, AT1G06500, AT1G06550, AT1G06710, AT1G06750,
AT1G06840, AT1G06980, AT1G07070, AT1G07280, AT1G07310, AT1G07650, AT1G07680, AT1G07920, AT1G08270, AT1G08440, AT1G08800, AT1G08870, AT1G09010, AT1G09280, AT1G09730, AT1G09890, AT1G09910, AT1G10020, AT1G10120, AT1G10140, AT1G10220, AT1G10280, AT1G10385, AT1G10390, AT1G10745,
AT1G10990, AT1G11110, AT1G11185, AT1G11200, AT1G11280, AT1G11330, AT1G11362, AT1G11380, AT1G11550, AT1G11670, AT1G11780, AT1G11905, AT1G12000, AT1G12211, AT1G12340, AT1G12390, AT1G12423, AT1G12590, AT1G12600, AT1G12670, AT1G12800, AT1G12830, AT1G13160, AT1G13190, AT1G13635,
AT1G13680, AT1G13810, AT1G13970, AT1G13990, AT1G14390, AT1G14570, AT1G14580, AT1G14590, AT1G14770, AT1G14990, AT1G15060, AT1G15130, AT1G15540, AT1G15670, AT1G16022, AT1G16230, AT1G16270, AT1G16480, AT1G16489, AT1G16520, AT1G16550, AT1G16560, AT1G16690, AT1G16770, AT1G16820,
AT1G16825, AT1G16960, AT1G17345, AT1G17430, AT1G17620, AT1G17630, AT1G17910, AT1G18060, AT1G18160, AT1G18170, AT1G18265, AT1G18290, AT1G18335, AT1G18460, AT1G18470, AT1G18550, AT1G18610, AT1G18660, AT1G18740, AT1G18830, AT1G18871, AT1G18900, AT1G18960, AT1G19290, AT1G19420,
AT1G19490, AT1G19540, AT1G19560, AT1G19835, AT1G19840, AT1G19880, AT1G20070, AT1G20370, AT1G20400, AT1G20490, AT1G20500, AT1G20550, AT1G20657, AT1G20680, AT1G20750, AT1G20770, AT1G20823, AT1G20870, AT1G20925, AT1G20967, AT1G20970, AT1G21065, AT1G21080, AT1G21140, AT1G21200,
AT1G21340, AT1G21490, AT1G21610, AT1G21630, AT1G21651, AT1G21730, AT1G21780, AT1G21973, AT1G21975, AT1G22040, AT1G22060, AT1G22065, AT1G22080, AT1G22100, AT1G22110, AT1G22190, AT1G22290, AT1G22320, AT1G22470, AT1G22550, AT1G22570, AT1G22690, AT1G22860, AT1G22870, AT1G22882,
AT1G22910, AT1G22930, AT1G23240, AT1G23450, AT1G23620, AT1G23990, AT1G24010, AT1G24570, AT1G25275, AT1G25500, AT1G26140, AT1G26200, AT1G26208, AT1G26250, AT1G26330, AT1G26420, AT1G26610, AT1G26790, AT1G26921, AT1G26940, AT1G27000, AT1G27040, AT1G27090, AT1G27420, AT1G27520,
AT1G27670, AT1G27850, AT1G28120, AT1G28280, AT1G28580, AT1G28630, AT1G28660, AT1G28770, AT1G28870, AT1G29080, AT1G29179, AT1G29270, AT1G29320, AT1G29470, AT1G29660, AT1G29700, AT1G29720, AT1G30350, AT1G30390, AT1G30440, AT1G30630, AT1G30640, AT1G30690, AT1G30795, AT1G30990,
AT1G31030, AT1G31110, AT1G31270, AT1G31310, AT1G31370, AT1G31430, AT1G31460, AT1G31485, AT1G31540, AT1G31772, AT1G32172, AT1G32290, AT1G32660, AT1G32740, AT1G32820, AT1G32860, AT1G32880, AT1G32890, AT1G32970, AT1G33100, AT1G33450, AT1G33680, AT1G33750, AT1G33811, AT1G33830,
AT1G33950, AT1G34020, AT1G34050, AT1G34220, AT1G34320, AT1G34420, AT1G34510, AT1G34530, AT1G34545, AT1G34630, AT1G35170, AT1G35220, AT1G35330, AT1G35960, AT1G36035, AT1G36050, AT1G36185, AT1G36320, AT1G36490, AT1G36580, AT1G36730, AT1G36732, AT1G36763, AT1G36936, AT1G36990,
AT1G38149, AT1G41750, AT1G42130, AT1G42470, AT1G42710, AT1G42980, AT1G43040, AT1G43680, AT1G43770, AT1G43883, AT1G43930, AT1G44608, AT1G45000, AT1G45120, AT1G47320, AT1G47660, AT1G47930, AT1G48080, AT1G48090, AT1G48095, AT1G48405, AT1G48430, AT1G48510, AT1G48580, AT1G48610,
AT1G48745, AT1G49032, AT1G49500, AT1G49550, AT1G50020, AT1G50040, AT1G50100, AT1G50330, AT1G50450, AT1G50590, AT1G50670, AT1G50740, AT1G50750, AT1G50910, AT1G50980, AT1G51350, AT1G51410, AT1G51580, AT1G51745, AT1G51810, AT1G51860, AT1G51890, AT1G52100, AT1G52540, AT1G52565,
AT1G52615, AT1G52700, AT1G52840, AT1G53220, AT1G53630, AT1G53690, AT1G54070, AT1G54095, AT1G54200, AT1G54215, AT1G54280, AT1G54290, AT1G54460, AT1G54500, AT1G54775, AT1G54860, AT1G55140, AT1G55260, AT1G55340, AT1G55390, AT1G55410, AT1G55430, AT1G55535, AT1G55750, AT1G56030,
AT1G56050, AT1G56140, AT1G56612, AT1G56630, AT1G56720, AT1G57550, AT1G57600, AT1G57630, AT1G58037, AT1G58055, AT1G58235, AT1G58248, AT1G58460, AT1G58643, AT1G59740, AT1G59790, AT1G60060, AT1G60070, AT1G60130, AT1G60890, AT1G61260, AT1G61270, AT1G61430, AT1G61620, AT1G61667,
AT1G61690, AT1G61750, AT1G61795, AT1G61850, AT1G61970, AT1G62045, AT1G62480, AT1G63010, AT1G63110, AT1G63150, AT1G63430, AT1G63535, AT1G63770, AT1G63840, AT1G63850, AT1G64330, AT1G64600, AT1G65010, AT1G65090, AT1G65180, AT1G65570, AT1G65780, AT1G65920, AT1G66260, AT1G66290,
AT1G66475, AT1G66780, AT1G66880, AT1G67120, AT1G67390, AT1G67400, AT1G67530, AT1G67600, AT1G67670, AT1G67760, AT1G67900, AT1G67950, AT1G68440, AT1G68470, AT1G68552, AT1G68580, AT1G68700, AT1G68862, AT1G68905, AT1G68980, AT1G69210, AT1G69430, AT1G69572, AT1G69630, AT1G69900,
AT1G69910, AT1G69990, AT1G70030, AT1G70220, AT1G70270, AT1G70620, AT1G70740, AT1G70985, AT1G71020, AT1G71360, AT1G71410, AT1G71420, AT1G71460, AT1G71870, AT1G72140, AT1G72141, AT1G72240, AT1G72290, AT1G72340, AT1G72350, AT1G72410, AT1G72416, AT1G72460, AT1G72510, AT1G72700,
AT1G72760, AT1G72780, AT1G72820, AT1G72855, AT1G72870, AT1G72960, AT1G73020, AT1G73040, AT1G73110, AT1G73340, AT1G73350, AT1G73550, AT1G73655, AT1G73660, AT1G73920, AT1G73950, AT1G73980, AT1G74250, AT1G74330, AT1G74370, AT1G74448, AT1G74750, AT1G74790, AT1G75210, AT1G75360,
AT1G75420, AT1G75560, AT1G75590, AT1G75710, AT1G75760, AT1G75890, AT1G75900, AT1G76185, AT1G76210, AT1G76220, AT1G76370, AT1G76405, AT1G76440, AT1G76520, AT1G76620, AT1G76870, AT1G76880, AT1G77030, AT1G77200, AT1G77250, AT1G77330, AT1G77405, AT1G77460, AT1G77525, AT1G77620,
AT1G77640, AT1G77700, AT1G77810, AT1G77855, AT1G78070, AT1G78172, AT1G78265, AT1G78400, AT1G78800, AT1G79100, AT1G79150, AT1G79245, AT1G79420, AT1G79529, AT1G79600, AT1G79720, AT1G79990, AT1G80000, AT1G80020, AT1G80570, AT1G80745, AT1G80800, AT1G81001, AT2G01010, AT2G01020,
AT2G01023, AT2G01070, AT2G01275, AT2G01440, AT2G01580, AT2G01600, AT2G01667, AT2G01690, AT2G01820, AT2G02160, AT2G02620, AT2G02630, AT2G02640, AT2G02680, AT2G02690, AT2G02700, AT2G02730, AT2G02780, AT2G02880, AT2G03140, AT2G03280, AT2G03360, AT2G03390, AT2G04090, AT2G04100,
AT2G04210, AT2G04500, AT2G04540, AT2G04770, AT2G04845, AT2G04852, AT2G04930, AT2G04940, AT2G05110, AT2G05171, AT2G05350, AT2G05753, AT2G05800, AT2G05920, AT2G06560, AT2G06660, AT2G06822, AT2G07300, AT2G07687, AT2G07699, AT2G07704, AT2G07716, AT2G07747, AT2G07811, AT2G08986,
AT2G09589, AT2G10000, AT2G10860, AT2G11150, AT2G11240, AT2G11530, AT2G11800, AT2G11910, AT2G11940, AT2G11980, AT2G12400, AT2G12407, AT2G12500, AT2G12650, AT2G12660, AT2G13274, AT2G13440, AT2G13510, AT2G13580, AT2G13770, AT2G13840, AT2G13990, AT2G14335, AT2G14770, AT2G14940,
AT2G15100, AT2G15280, AT2G15750, AT2G15800, AT2G16290, AT2G16668, AT2G16690, AT2G16840, AT2G16955, AT2G17010, AT2G17080, AT2G17140, AT2G17240, AT2G17320, AT2G17340, AT2G17500, AT2G17590, AT2G17680, AT2G17760, AT2G17785, AT2G17920, AT2G17930, AT2G18100, AT2G18340, AT2G18750,
AT2G18900, AT2G19080, AT2G19120, AT2G19260, AT2G19290, AT2G19385, AT2G19390, AT2G19460, AT2G19780, AT2G19790, AT2G19880, AT2G19893, AT2G19910, AT2G20060, AT2G20142, AT2G20362, AT2G20380, AT2G20495, AT2G20635, AT2G20650, AT2G20724, AT2G20780, AT2G20790, AT2G21120, AT2G21190,
AT2G21340, AT2G21380, AT2G21510, AT2G22180, AT2G22420, AT2G23100, AT2G23148, AT2G23330, AT2G23390, AT2G23450, AT2G23690, AT2G23720, AT2G23840, AT2G23870, AT2G24110, AT2G24240, AT2G24360, AT2G24400, AT2G24530, AT2G24645, AT2G24760, AT2G24950, AT2G24960, AT2G24990, AT2G25070,
AT2G25270, AT2G25320, AT2G25350, AT2G25482, AT2G25720, AT2G25730, AT2G25740, AT2G25770, AT2G25780, AT2G25800, AT2G25964, AT2G26270, AT2G26370, AT2G26450, AT2G26690, AT2G26730, AT2G26780, AT2G26790, AT2G26840, AT2G27090, AT2G27385, AT2G27670, AT2G27900, AT2G28330, AT2G28440,
AT2G28460, AT2G28540, AT2G28625, AT2G28680, AT2G28720, AT2G28960, AT2G29030, AT2G29210, AT2G30105, AT2G30220, AT2G30350, AT2G30460, AT2G30540, AT2G30690, AT2G30695, AT2G30984, AT2G31010, AT2G31018, AT2G31460, AT2G31730, AT2G31800, AT2G31820, AT2G31985, AT2G32040, AT2G32070,
AT2G32110, AT2G32150, AT2G32200, AT2G32280, AT2G32415, AT2G32550, AT2G32640, AT2G32730, AT2G32795, AT2G32970, AT2G33000, AT2G33205, AT2G33655, AT2G33815, AT2G33970, AT2G34000, AT2G34100, AT2G34357, AT2G34585, AT2G34670, AT2G34990, AT2G35030, AT2G35070, AT2G35075, AT2G35360,
AT2G35460, AT2G35470, AT2G35730, AT2G35810, AT2G35880, AT2G35920, AT2G36320, AT2G36325, AT2G36360, AT2G36370, AT2G36410, AT2G36520, AT2G36550, AT2G36724, AT2G36810, AT2G36854, AT2G37020, AT2G37510, AT2G37540, AT2G37820, AT2G37890, AT2G38410, AT2G38840, AT2G38920, AT2G39210,
AT2G39240, AT2G39420, AT2G39500, AT2G39670, AT2G40070, AT2G40350, AT2G40400, AT2G40430, AT2G40590, AT2G40600, AT2G40720, AT2G40745, AT2G40765, AT2G41060, AT2G41170, AT2G41450, AT2G41550, AT2G41705, AT2G41760, AT2G41830, AT2G41950, AT2G42170, AT2G42450, AT2G42490, AT2G42520,
AT2G43030, AT2G43140, AT2G43160, AT2G43180, AT2G43235, AT2G43340, AT2G43535, AT2G43770, AT2G44230, AT2G44304, AT2G44330, AT2G44500, AT2G44530, AT2G44660, AT2G44730, AT2G44780, AT2G44798, AT2G44920, AT2G44925, AT2G45010, AT2G45120, AT2G45320, AT2G45540, AT2G45685, AT2G45990,
AT2G46040, AT2G46150, AT2G46375, AT2G46490, AT2G46640, AT2G46662, AT2G46910, AT2G46940, AT2G47440, AT2G47480, AT2G47640, AT2G47740, AT2G47780, AT2G47850, AT2G47880, AT2G47970, AT2G48030, AT2G48060, AT2G48160, AT3G01472, AT3G01790, AT3G02030, AT3G02300, AT3G02530, AT3G02590,
AT3G02610, AT3G02640, AT3G02880, AT3G02900, AT3G03290, AT3G03550, AT3G03610, AT3G03770, AT3G03828, AT3G03847, AT3G03870, AT3G03930, AT3G04150, AT3G04490, AT3G04500, AT3G04732, AT3G04750, AT3G05050, AT3G05340, AT3G05390, AT3G05610, AT3G05675, AT3G05685, AT3G05860, AT3G05900,
AT3G05905, AT3G05940, AT3G06210, AT3G06340, AT3G06433, AT3G06435, AT3G06530, AT3G06600, AT3G06665, AT3G06670, AT3G06750, AT3G06770, AT3G06840, AT3G06868, AT3G07070, AT3G07150, AT3G07400, AT3G07530, AT3G07760, AT3G07870, AT3G08020, AT3G08520, AT3G08530, AT3G08600, AT3G08640,
AT3G08680, AT3G08820, AT3G08885, AT3G09010, AT3G09050, AT3G09100, AT3G09200, AT3G09310, AT3G09410, AT3G09450, AT3G09570, AT3G09620, AT3G09960, AT3G09970, AT3G10760, AT3G10930, AT3G11120, AT3G11250, AT3G11300, AT3G11370, AT3G11385, AT3G11390, AT3G11420, AT3G11590, AT3G11780,
AT3G11830, AT3G11960, AT3G11964, AT3G12030, AT3G12100, AT3G12150, AT3G12260, AT3G12340, AT3G12590, AT3G12640, AT3G12970, AT3G13040, AT3G13070, AT3G13180, AT3G13224, AT3G13260, AT3G13270, AT3G13310, AT3G13435, AT3G13480, AT3G13510, AT3G13525, AT3G13594, AT3G13630, AT3G13650,
AT3G13672, AT3G13770, AT3G13898, AT3G13900, AT3G13990, AT3G14205, AT3G14470, AT3G14520, AT3G14530, AT3G14840, AT3G14870, AT3G14960, AT3G15040, AT3G15115, AT3G15359, AT3G15440, AT3G15470, AT3G15604, AT3G15605, AT3G15980, AT3G16070, AT3G16300, AT3G16350, AT3G16370, AT3G16660,
AT3G16840, AT3G16850, AT3G16851, AT3G16940, AT3G17030, AT3G17100, AT3G17140, AT3G17270, AT3G17450, AT3G17500, AT3G17640, AT3G17845, AT3G17850, AT3G17998, AT3G18310, AT3G18510, AT3G18860, AT3G18950, AT3G19085, AT3G19184, AT3G19300, AT3G19508, AT3G19595, AT3G19620, AT3G19680,
AT3G19690, AT3G19940, AT3G20010, AT3G20365, AT3G20541, AT3G20720, AT3G20730, AT3G20800, AT3G21295, AT3G21465, AT3G21481, AT3G21530, AT3G21620, AT3G21937, AT3G21945, AT3G22020, AT3G22060, AT3G22810, AT3G22980, AT3G23470, AT3G23600, AT3G23760, AT3G23940, AT3G24240, AT3G24465,
AT3G24790, AT3G25060, AT3G25160, AT3G25430, AT3G25470, AT3G25572, AT3G25600, AT3G25790, AT3G26040, AT3G26240, AT3G26340, AT3G26470, AT3G26530, AT3G26550, AT3G26560, AT3G26605, AT3G26880, AT3G27180, AT3G27240, AT3G27328, AT3G27390, AT3G27450, AT3G27470, AT3G27480, AT3G27490,
AT3G27520, AT3G27540, AT3G27680, AT3G27825, AT3G27950, AT3G28155, AT3G28160, AT3G28670, AT3G28680, AT3G28710, AT3G29010, AT3G29110, AT3G29120, AT3G29152, AT3G29410, AT3G29725, AT3G29739, AT3G29760, AT3G30281, AT3G30390, AT3G30416, AT3G30710, AT3G30737, AT3G30812, AT3G30821,
AT3G30859, AT3G31720, AT3G31920, AT3G31940, AT3G32023, AT3G32031, AT3G32040, AT3G32383, AT3G32387, AT3G32896, AT3G33055, AT3G33058, AT3G39230, AT3G41761, AT3G41762, AT3G41979, AT3G42356, AT3G42837, AT3G43050, AT3G43158, AT3G43220, AT3G43240, AT3G43540, AT3G43590, AT3G43654,
AT3G43660, AT3G43723, AT3G43825, AT3G44035, AT3G44150, AT3G44270, AT3G44370, AT3G44516, AT3G44590, AT3G44610, AT3G44770, AT3G45030, AT3G45050, AT3G45070, AT3G45110, AT3G45530, AT3G45540, AT3G45620, AT3G45720, AT3G45740, AT3G45775, AT3G45790, AT3G45851, AT3G46150, AT3G46240,
AT3G46360, AT3G46470, AT3G46720, AT3G46904, AT3G46960, AT3G47070, AT3G47110, AT3G47341, AT3G47610, AT3G47875, AT3G48195, AT3G48237, AT3G48275, AT3G48570, AT3G48760, AT3G48820, AT3G48900, AT3G48950, AT3G49060, AT3G49070, AT3G49220, AT3G49810, AT3G49880, AT3G49925, AT3G50020,
AT3G50337, AT3G50370, AT3G50640, AT3G50800, AT3G50850, AT3G50940, AT3G51150, AT3G51350, AT3G51410, AT3G51470, AT3G51750, AT3G51870, AT3G51890, AT3G51915, AT3G51980, AT3G52270, AT3G52320, AT3G52500, AT3G52550, AT3G52570, AT3G52630, AT3G52640, AT3G52790, AT3G52990, AT3G53010,
AT3G53080, AT3G53250, AT3G53400, AT3G53402, AT3G53840, AT3G54060, AT3G54460, AT3G54500, AT3G54520, AT3G54680, AT3G54740, AT3G54780, AT3G54830, AT3G55050, AT3G55310, AT3G55350, AT3G55420, AT3G55430, AT3G55540, AT3G55573, AT3G55590, AT3G55600, AT3G55700, AT3G55840, AT3G55860,
AT3G56085, AT3G56130, AT3G56140, AT3G56200, AT3G56210, AT3G56590, AT3G56680, AT3G56760, AT3G56810, AT3G56900, AT3G57100, AT3G57320, AT3G57570, AT3G57630, AT3G57680, AT3G57780, AT3G57810, AT3G57940, AT3G57990, AT3G58050, AT3G58165, AT3G58260, AT3G58320, AT3G58420, AT3G58510,
AT3G58570, AT3G58640, AT3G58730, AT3G58795, AT3G58930, AT3G59040, AT3G59052, AT3G59110, AT3G59120, AT3G59130, AT3G59250, AT3G59300, AT3G59630, AT3G60050, AT3G60060, AT3G60080, AT3G60200, AT3G60238, AT3G60245, AT3G60260, AT3G60510, AT3G60670, AT3G60850, AT3G60897, AT3G60940,
AT3G60965, AT3G61028, AT3G61290, AT3G61715, AT3G61723, AT3G61840, AT3G62000, AT3G62010, AT3G62200, AT3G62240, AT3G62260, AT3G62270, AT3G62310, AT3G62370, AT3G62422, AT3G62490, AT3G62570, AT3G62620, AT3G62890, AT3G63003, AT3G63020, AT3G63240, AT3G63460, AT3G63540, AT4G00225,
AT4G00300, AT4G00305, AT4G00500, AT4G00752, AT4G00780, AT4G00810, AT4G00872, AT4G00955, AT4G00975, AT4G01090, AT4G01110, AT4G01210, AT4G01245, AT4G01260, AT4G01290, AT4G01350, AT4G01390, AT4G01515, AT4G01575, AT4G01810, AT4G02140, AT4G02180, AT4G02405, AT4G02480, AT4G02530,
AT4G02540, AT4G02580, AT4G02740, AT4G02800, AT4G03090, AT4G03113, AT4G03120, AT4G03437, AT4G03490, AT4G03726, AT4G03740, AT4G03810, AT4G03827, AT4G03890, AT4G03920, AT4G04394, AT4G04632, AT4G04925, AT4G04960, AT4G05430, AT4G05510, AT4G06544, AT4G06598, AT4G06613, AT4G06692,
AT4G06700, AT4G06750, AT4G07408, AT4G07458, AT4G07931, AT4G07936, AT4G08145, AT4G08360, AT4G08593, AT4G08650, AT4G08949, AT4G09120, AT4G09130, AT4G09410, AT4G09587, AT4G09630, AT4G09860, AT4G09870, AT4G10050, AT4G10070, AT4G10370, AT4G10410, AT4G10414, AT4G10820, AT4G10950,
AT4G11175, AT4G11210, AT4G11290, AT4G11560, AT4G11670, AT4G11790, AT4G11900, AT4G12000, AT4G12060, AT4G12500, AT4G12590, AT4G12680, AT4G12750, AT4G12760, AT4G12940, AT4G13130, AT4G13261, AT4G13505, AT4G13540, AT4G13580, AT4G13615, AT4G13760, AT4G13968, AT4G14200, AT4G14280,
AT4G14290, AT4G14300, AT4G14615, AT4G14746, AT4G14980, AT4G15070, AT4G15075, AT4G15390, AT4G15610, AT4G15620, AT4G15630, AT4G15710, AT4G15730, AT4G16141, AT4G16267, AT4G16500, AT4G16563, AT4G16580, AT4G16660, AT4G16750, AT4G16770, AT4G16810, AT4G16830, AT4G16935, AT4G16970,
AT4G16980, AT4G17100, AT4G17140, AT4G17215, AT4G17260, AT4G17360, AT4G17483, AT4G17486, AT4G17610, AT4G17740, AT4G17760, AT4G17800, AT4G17900, AT4G17990, AT4G18030, AT4G18220, AT4G18320, AT4G18680, AT4G18905, AT4G19140, AT4G19150, AT4G19370, AT4G19420, AT4G19500, AT4G19520
